Relations of Homo sapiens PLIN1 in MSigDB transcription factor motif sets, through Pathway Commons

PLIN1 has its expression controlled by MAZ; PPARA.